microRNA set: DUT
Species: Homo sapiens
Database: miEAA, NPInter mature

microRNAs (21):
hsa-miR-103a-2-5p, hsa-miR-1226-3p, hsa-miR-1248, hsa-miR-1271-5p, hsa-miR-145-3p, hsa-miR-182-3p, hsa-miR-1825, hsa-miR-194-3p, hsa-miR-199a-3p, hsa-miR-199b-3p, hsa-miR-2116-3p, hsa-miR-22-3p, hsa-miR-26b-3p, hsa-miR-3180-3p, hsa-miR-5195-3p, hsa-miR-548m, hsa-miR-578, hsa-miR-590-3p, hsa-miR-617, hsa-miR-744-3p, hsa-miR-96-3p
